Set: nucleotide biosynthetic process (GO:0009165)
Species: Caenorhabditis elegans
Database: WormEnrichr library GO Biological Process AutoRIF
Set type: genes linked to the term through PubMed papers that mention both

Genes (48):
jkk-1 npr-28 rab-35 spe-29 ced-1 dhfr-1 fox-1 oig-1 dlk-1 rab-5 spe-43 mrpl-36 lin-14 daf-11 ced-5 spe-4 rme-4 sta-2 sir-2.1 ced-2 glo-4 mig-15 spe-8 unc-55 mlk-1
dyn-1 flcn-1 gcy-35 mec-8 tax-2 exc-7 elt-3 nsy-1 apm-3 rpm-1 glo-3 jnk-1 lig-4 tax-4 egl-4 dhrs-4 pcn-1 tbc-10 cye-1 glo-1 unc-30 glb-1 skn-1
